lomefloxacin
Homo sapiens, DSigDB

Evidence: ChEMBL activity

Targets (1):
- EHMT2 (euchromatic histone lysine methyltransferase 2): Potency 11220.2 nM
